Phenotype: toxin resistance: increased (part 6 of 6)
Species: Saccharomyces cerevisiae S288C
Database: Saccharomyces Genome Database phenotype annotations
Description: The level of resistance to toxins, poisonous compounds that are produced by cells or organisms.
Child terms with annotated genes: toxin resistance: increased (dermaseptin s3(1-16)-NH2) (22); toxin resistance: increased (Ala-Eth) (58); toxin resistance: increased (syringomycin E) (2)

Genes whose perturbation gives this phenotype, continued:
- MRX3: null, systematic mutation set, Aβ42, increased resistance to the toxicity of Aβ42, a 42 AA aggregate prone proteolytic product of the hum PMID:32054832
- PTH4: null, systematic mutation set, Aβ42, increased resistance to the toxicity of Aβ42, a 42 AA aggregate prone proteolytic product of the hum PMID:32054832
- YLL053C: null, systematic mutation set, Aβ42, increased resistance to the toxicity of Aβ42, a 42 AA aggregate prone proteolytic product of the hum PMID:32054832
- IKI3: null, classical genetics, K. lactis zymocin; resistant to endogenously expressed gamma subunit as well as to exogenous holo-zy PMID:11296232; null, homozygous diploid, systematic mutation set, K. lactis zymocin; killer eclipse assay; full resistance PMID:18755837
- SSN8 (cyclin-dependent protein serine/threonine kinase regulator SSN8): null, classical genetics, TDP-43; human RNA-binding protein that forms inclusions and aggregates in ALS disease models PMID:33647321
- SSA4: overexpression, classical genetics, prion expressing strains, Htt103Q; Huntingtin protein, exon1 containing 103 polyglutamine repeats PMID:15824100
- RSC6: conditional, systematic mutation set, permissive temperature (22°C) | Aβ42, increased resistance to the toxicity of Aβ42, a 42 AA aggregate prone proteolytic product of the hum PMID:32054832
- YIG1: overexpression, systematic mutation set, α-synuclein, overexpression suppresses toxicity of α-syn PMID:28131822
- SGV1: conditional, systematic mutation set, permissive temperature (22°C) | Aβ42, increased resistance to the toxicity of Aβ42, a 42 AA aggregate prone proteolytic product of the hum PMID:32054832
- SIS1: overexpression, classical genetics, prion expressing strains, Htt103Q; Huntingtin protein, exon1 containing 103 polyglutamine repeats PMID:15824100
- MED8: conditional, systematic mutation set, permissive temperature (22°C) | Aβ42, increased resistance to the toxicity of Aβ42, a 42 AA aggregate prone proteolytic product of the hum PMID:32054832
- TIM12: null, heterozygous diploid, systematic mutation set, MUC7 12-mer, a derivative of a human cationic antimicrobial  PMID:23208710
- SIR3: null, classical genetics, Pichia acaciae toxin PMID:16630280
- MET22 (3'(2'),5'-bisphosphate nucleotidase): repressible, systematic mutation set, TDP-43; human RNA-binding protein that forms inclusions and aggregates in ALS disease models PMID:23104007
- RPS9B: null, homozygous diploid, systematic mutation set, K. lactis zymocin; killer eclipse assay; partial resistance PMID:18755837
- YGL072C: null, systematic mutation set, A. fumigatus gliotoxin PMID:18212113
- HST1: null, systematic mutation set, Aβ42, increased resistance to the toxicity of Aβ42, a 42 AA aggregate prone proteolytic product of the hum PMID:32054832
- RPL22A: null, homozygous diploid, systematic mutation set, K. lactis zymocin; killer eclipse assay; full resistance PMID:18755837
- VPS8 (CORVET complex membrane-binding subunit VPS8): conditional, systematic mutation set, permissive temperature (22°C) | Aβ42, increased resistance to the toxicity of Aβ42, a 42 AA aggregate prone proteolytic product of the hum PMID:32054832
- CSF1: conditional, systematic mutation set, permissive temperature (22°C) | Aβ42, increased resistance to the toxicity of Aβ42, a 42 AA aggregate prone proteolytic product of the hum PMID:32054832
- NOP1: conditional, systematic mutation set, permissive temperature (22°C) | Aβ42, increased resistance to the toxicity of Aβ42, a 42 AA aggregate prone proteolytic product of the hum PMID:32054832
- CGR1: null, classical genetics, 32 uM melittin or 65 uM PAF26 PMID:21078184
- IPI3 (chromatin-binding/pre-rRNA-processing protein IPI3): conditional, systematic mutation set, permissive temperature (22°C) | Aβ42, increased resistance to the toxicity of Aβ42, a 42 AA aggregate prone proteolytic product of the hum PMID:32054832
- MED11: conditional, systematic mutation set, permissive temperature (22°C) | Aβ42, increased resistance to the toxicity of Aβ42, a 42 AA aggregate prone proteolytic product of the hum PMID:32054832
- DUO1: conditional, systematic mutation set, permissive temperature (22°C) | Aβ42, increased resistance to the toxicity of Aβ42, a 42 AA aggregate prone proteolytic product of the hum PMID:32054832
- VSB1: conditional, systematic mutation set, permissive temperature (22°C) | Aβ42, increased resistance to the toxicity of Aβ42, a 42 AA aggregate prone proteolytic product of the hum PMID:32054832
- DBF2: conditional, systematic mutation set, permissive temperature (22°C) | Aβ42, increased resistance to the toxicity of Aβ42, a 42 AA aggregate prone proteolytic product of the hum PMID:32054832
- GOS1: overexpression, systematic mutation set, α-synuclein, overexpression suppresses toxicity of α-syn PMID:28131822
- YJL169W: null, systematic mutation set, Aβ42, increased resistance to the toxicity of Aβ42, a 42 AA aggregate prone proteolytic product of the hum PMID:32054832
- NBP1: conditional, systematic mutation set, permissive temperature (22°C) | Aβ42, increased resistance to the toxicity of Aβ42, a 42 AA aggregate prone proteolytic product of the hum PMID:32054832
- SEC15: conditional, systematic mutation set, permissive temperature (22°C) | Aβ42, increased resistance to the toxicity of Aβ42, a 42 AA aggregate prone proteolytic product of the hum PMID:32054832
- SEC14: conditional, systematic mutation set, permissive temperature (22°C) | Aβ42, increased resistance to the toxicity of Aβ42, a 42 AA aggregate prone proteolytic product of the hum PMID:32054832
- CBR1: null, homozygous diploid, systematic mutation set, lactoferricin amino acids 1-11, a derivative of a human cati PMID:23208710
- ARP1 (actin-related protein 1): null, homozygous diploid, systematic mutation set, lactoferricin amino acids 1-11, a derivative of a human cati PMID:23208710
- YPQ1: null, classical genetics, PAF26, de novo-designed antimicrobial hexapeptide; 64 uM PMID:21078184; repressible, systematic mutation set, TDP-43; human RNA-binding protein that forms inclusions and aggregates in ALS disease models PMID:23104007
- SEC21: overexpression, systematic mutation set, α-synuclein, overexpression suppresses toxicity of α-syn PMID:28131822
- CAL4: null, systematic mutation set, Aβ42, increased resistance to the toxicity of Aβ42, a 42 AA aggregate prone proteolytic product of the hum PMID:32054832
- RPS27A: null, systematic mutation set, Aβ42, increased resistance to the toxicity of Aβ42, a 42 AA aggregate prone proteolytic product of the hum PMID:32054832
- LDB7: repressible, systematic mutation set, TDP-43; human RNA-binding protein that forms inclusions and aggregates in ALS disease models PMID:23104007
- GRX6: null, systematic mutation set, Aβ42, increased resistance to the toxicity of Aβ42, a 42 AA aggregate prone proteolytic product of the hum PMID:32054832
- PCP1: conditional, systematic mutation set, permissive temperature (22°C) | Aβ42, increased resistance to the toxicity of Aβ42, a 42 AA aggregate prone proteolytic product of the hum PMID:32054832
- MKC7: null, systematic mutation set, Aβ42, increased resistance to the toxicity of Aβ42, a 42 AA aggregate prone proteolytic product of the hum PMID:32054832
- GCD10: conditional, systematic mutation set, permissive temperature (22°C) | Aβ42, increased resistance to the toxicity of Aβ42, a 42 AA aggregate prone proteolytic product of the hum PMID:32054832
- VPS28: null, classical genetics, alpha-synuclein PMID:18634833
- VMA8: null, homozygous diploid, systematic mutation set, K. lactis zymocin; killer eclipse assay; partial resistance PMID:18755837
- RPL42A: repressible, systematic mutation set, TDP-43; human RNA-binding protein that forms inclusions and aggregates in ALS disease models PMID:23104007
- CET1: conditional, systematic mutation set, permissive temperature (22°C) | Aβ42, increased resistance to the toxicity of Aβ42, a 42 AA aggregate prone proteolytic product of the hum PMID:32054832
- COX9: null, classical genetics, resistance to human 43-kDa TAR DNA binding protein (TDP-43) implicated in amyotrophic lateral sclero PMID:21471218; null, classical genetics, KM29 (2.5μM), significantly increased resistance to KM29, a small histatin 5-derived analog (YKRKFKRKY) of a human PMID:31843998
- RPF1: conditional, systematic mutation set, permissive temperature (22°C) | Aβ42, increased resistance to the toxicity of Aβ42, a 42 AA aggregate prone proteolytic product of the hum PMID:32054832
- GCN5: repressible, systematic mutation set, TDP-43; human RNA-binding protein that forms inclusions and aggregates in ALS disease models PMID:23104007
- MOB2: conditional, systematic mutation set, permissive temperature (22°C) | Aβ42, increased resistance to the toxicity of Aβ42, a 42 AA aggregate prone proteolytic product of the hum PMID:32054832
- CRZ1: null, homozygous diploid, systematic mutation set, MUC7 12-mer, a derivative of a human cationic antimicrobial  PMID:23208710
- SAM1: null, systematic mutation set, Aβ42, increased resistance to the toxicity of Aβ42, a 42 AA aggregate prone proteolytic product of the hum PMID:32054832
- BET5 (TRAPP subunit BET5): conditional, systematic mutation set, permissive temperature (22°C) | Aβ42, increased resistance to the toxicity of Aβ42, a 42 AA aggregate prone proteolytic product of the hum PMID:32054832
- HAP4: overexpression, classical genetics, stationary | Htt103Q, increased protection against toxicity induced by heterologous expression of Htt103Q, exon1 of huntin PMID:28357370
- CSC1: null, systematic mutation set, Aβ42, increased resistance to the toxicity of Aβ42, a 42 AA aggregate prone proteolytic product of the hum PMID:32054832
- IMP2: overexpression, classical genetics, α-synuclein, increasing copy number rescues growth defects induced by high-level expression of α-synuclein PMID:38906862
- RPS21A: repressible, systematic mutation set, TDP-43; human RNA-binding protein that forms inclusions and aggregates in ALS disease models PMID:23104007
- CAT5: null, systematic mutation set, Aβ42, increased resistance to the toxicity of Aβ42, a 42 AA aggregate prone proteolytic product of the hum PMID:32054832
- AST1: null, systematic mutation set, Aβ42, increased resistance to the toxicity of Aβ42, a 42 AA aggregate prone proteolytic product of the hum PMID:32054832
- MAL13: null, systematic mutation set, Aβ42, increased resistance to the toxicity of Aβ42, a 42 AA aggregate prone proteolytic product of the hum PMID:32054832
- CTR2: null, classical genetics, Theobroma cacao pathogenesis-related protein 10 (TcPR-10) PMID:19061401
- RPS30B: null, systematic mutation set, Aβ42, increased resistance to the toxicity of Aβ42, a 42 AA aggregate prone proteolytic product of the hum PMID:32054832
- PEX13 (peroxin PEX13): conditional, systematic mutation set, permissive temperature (22°C) | Aβ42, increased resistance to the toxicity of Aβ42, a 42 AA aggregate prone proteolytic product of the hum PMID:32054832
- VPS53: null, classical genetics, Htt103Q PMID:15806102; null, systematic mutation set, Htt103Q PMID:15806102
- BRN1: null, homozygous diploid, systematic mutation set, lactoferricin amino acids 1-11, a derivative of a human cati PMID:23208710
- TCO89: null, systematic mutation set, Aβ42, increased resistance to the toxicity of Aβ42, a 42 AA aggregate prone proteolytic product of the hum PMID:32054832
- ATP11: null, systematic mutation set, Aβ42, increased resistance to the toxicity of Aβ42, a 42 AA aggregate prone proteolytic product of the hum PMID:32054832
- MID2: null, classical genetics, PAF26, de novo-designed antimicrobial hexapeptide; 64 uM PMID:21078184
- STB3: overexpression, systematic mutation set, α-synuclein, overexpression suppresses toxicity of α-syn PMID:28131822
- YDL094C: null, systematic mutation set, Aβ42, increased resistance to the toxicity of Aβ42, a 42 AA aggregate prone proteolytic product of the hum PMID:32054832
- RPL23A: repressible, systematic mutation set, TDP-43; human RNA-binding protein that forms inclusions and aggregates in ALS disease models PMID:23104007
- YPR053C: null, systematic mutation set, Aβ42, increased resistance to the toxicity of Aβ42, a 42 AA aggregate prone proteolytic product of the hum PMID:32054832
- COQ3: null, classical genetics, KM29 (2.5μM), significantly increased resistance to KM29, a small histatin 5-derived analog (YKRKFKRKY) of a human PMID:31843998
- NAM2: null, homozygous diploid, systematic mutation set, MUC7 12-mer, a derivative of a human cationic antimicrobial  PMID:23208710
- SDD3: null, systematic mutation set, Aβ42, increased resistance to the toxicity of Aβ42, a 42 AA aggregate prone proteolytic product of the hum PMID:32054832
- RXT3: null, systematic mutation set, Htt103Q PMID:15806102
- YPL162C: null, systematic mutation set, Aβ42, increased resistance to the toxicity of Aβ42, a 42 AA aggregate prone proteolytic product of the hum PMID:32054832
- GLC7: null, heterozygous diploid, systematic mutation set, lactoferricin amino acids 1-11, a derivative of a human cati PMID:23208710
- RRI1: null, systematic mutation set, Aβ42, increased resistance to the toxicity of Aβ42, a 42 AA aggregate prone proteolytic product of the hum PMID:32054832
- MOT2: null, homozygous diploid, systematic mutation set, histatin 12-mer, a derivative of a human cationic antimicrob PMID:23208710
- DCC1: conditional, systematic mutation set, permissive temperature (22°C) | Aβ42, increased resistance to the toxicity of Aβ42, a 42 AA aggregate prone proteolytic product of the hum PMID:32054832
- SSF1: null, homozygous diploid, systematic mutation set, K. lactis zymocin; killer eclipse assay; partial resistance PMID:18755837; conditional, systematic mutation set, permissive temperature (22°C) | Aβ42, increased resistance to the toxicity of Aβ42, a 42 AA aggregate prone proteolytic product of the hum PMID:32054832
- PTI1: conditional, systematic mutation set, permissive temperature (22°C) | Aβ42, increased resistance to the toxicity of Aβ42, a 42 AA aggregate prone proteolytic product of the hum PMID:32054832
- ENV9: null, systematic mutation set, Aβ42, increased resistance to the toxicity of Aβ42, a 42 AA aggregate prone proteolytic product of the hum PMID:32054832
- DFP4: null, homozygous diploid, systematic mutation set, MUC7 12-mer, a derivative of a human cationic antimicrobial  PMID:23208710
- AVT5: null, homozygous diploid, competitive growth, MUC7 12-mer RKSYKCLHKRCR; cationic antimicrobial peptide derived from human salivary mucin PMID:19596888; null, homozygous diploid, systematic mutation set, MUC7 12-mer, a derivative of a human cationic antimicrobial  PMID:23208710
- RRP42: conditional, systematic mutation set, permissive temperature (22°C) | Aβ42, increased resistance to the toxicity of Aβ42, a 42 AA aggregate prone proteolytic product of the hum PMID:32054832
- PSF1: conditional, systematic mutation set, permissive temperature (22°C) | Aβ42, increased resistance to the toxicity of Aβ42, a 42 AA aggregate prone proteolytic product of the hum PMID:32054832
- ELO3: null, homozygous diploid, systematic mutation set, K. lactis zymocin; killer eclipse assay; partial resistance PMID:18755837
- CHO1: repressible, systematic mutation set, TDP-43; human RNA-binding protein that forms inclusions and aggregates in ALS disease models PMID:23104007
- SLY1: conditional, systematic mutation set, permissive temperature (22°C) | Aβ42, increased resistance to the toxicity of Aβ42, a 42 AA aggregate prone proteolytic product of the hum PMID:32054832
- PBA1: null, systematic mutation set, Aβ42, increased resistance to the toxicity of Aβ42, a 42 AA aggregate prone proteolytic product of the hum PMID:32054832
- GSP1: conditional, systematic mutation set, permissive temperature (22°C) | Aβ42, increased resistance to the toxicity of Aβ42, a 42 AA aggregate prone proteolytic product of the hum PMID:32054832
- VPS24 (ESCRT-III subunit protein VPS24): null, homozygous diploid, systematic mutation set, cathelicidin KR20, a derivative of a human cationic antimicr PMID:23208710; null, homozygous diploid, systematic mutation set, lactoferricin amino acids 1-11, a derivative of a human cati PMID:23208710
- NUM1: null, homozygous diploid, systematic mutation set, MUC7 12-mer, a derivative of a human cationic antimicrobial  PMID:23208710; conditional, systematic mutation set, permissive temperature (22°C) | Aβ42, increased resistance to the toxicity of Aβ42, a 42 AA aggregate prone proteolytic product of the hum PMID:32054832
- YGL024W: null, systematic mutation set, Aβ42, increased resistance to the toxicity of Aβ42, a 42 AA aggregate prone proteolytic product of the hum PMID:32054832
- NIP100: repressible, systematic mutation set, TDP-43; human RNA-binding protein that forms inclusions and aggregates in ALS disease models PMID:23104007; conditional, systematic mutation set, permissive temperature (22°C) | Aβ42, increased resistance to the toxicity of Aβ42, a 42 AA aggregate prone proteolytic product of the hum PMID:32054832
- ACL4: null, homozygous diploid, systematic mutation set, cathelicidin KR20, a derivative of a human cationic antimicr PMID:23208710
- AVT4: overexpression, systematic mutation set, α-synuclein, overexpression suppresses toxicity of α-syn PMID:28131822
- PUS4: null, systematic mutation set, Aβ42, increased resistance to the toxicity of Aβ42, a 42 AA aggregate prone proteolytic product of the hum PMID:32054832
- VPS41: repressible, systematic mutation set, TDP-43; human RNA-binding protein that forms inclusions and aggregates in ALS disease models PMID:23104007
- DNL4 (DNA ligase (ATP) DNL4): null, homozygous diploid, systematic mutation set, lactoferricin amino acids 1-11, a derivative of a human cati PMID:23208710
- MXR1: null, systematic mutation set, Aβ42, increased resistance to the toxicity of Aβ42, a 42 AA aggregate prone proteolytic product of the hum PMID:32054832
- PDE2: overexpression, systematic mutation set, α-synuclein, overexpression suppresses toxicity of α-syn PMID:28131822; null, systematic mutation set, Aβ42, increased resistance to the toxicity of Aβ42, a 42 AA aggregate prone proteolytic product of the hum PMID:32054832
- VTI1 (v-SNARE protein VTI1): conditional, systematic mutation set, permissive temperature (22°C) | Aβ42, increased resistance to the toxicity of Aβ42, a 42 AA aggregate prone proteolytic product of the hum PMID:32054832
- VPS30: conditional, systematic mutation set, permissive temperature (22°C) | Aβ42, increased resistance to the toxicity of Aβ42, a 42 AA aggregate prone proteolytic product of the hum PMID:32054832
- AIM10: null, classical genetics, increased resistance to treatment with the 1 µM of the antifungal plant defensin Ppdef1 PMID:38248963
- APQ12 (Apq12p): conditional, systematic mutation set, permissive temperature (22°C) | Aβ42, increased resistance to the toxicity of Aβ42, a 42 AA aggregate prone proteolytic product of the hum PMID:32054832
- RFA1: conditional, systematic mutation set, permissive temperature (22°C) | Aβ42, increased resistance to the toxicity of Aβ42, a 42 AA aggregate prone proteolytic product of the hum PMID:32054832
- ERG2: null, classical genetics, alpha-synuclein PMID:18634833
- CCM1: null, classical genetics, increased resistance to treatment with the 1 µM of the antifungal plant defensin Ppdef1 PMID:38248963
- MOT3: null, homozygous diploid, systematic mutation set, lactoferricin amino acids 1-11, a derivative of a human cati PMID:23208710
- YOR029W: null, systematic mutation set, Aβ42, increased resistance to the toxicity of Aβ42, a 42 AA aggregate prone proteolytic product of the hum PMID:32054832
- ERG11: conditional, systematic mutation set, permissive temperature (22°C) | Aβ42, increased resistance to the toxicity of Aβ42, a 42 AA aggregate prone proteolytic product of the hum PMID:32054832
- CYC8: overexpression, systematic mutation set, TDP-43; human RNA-binding protein that forms inclusions and aggregates in ALS disease models PMID:24336168
- GND1: repressible, systematic mutation set, TDP-43; human RNA-binding protein that forms inclusions and aggregates in ALS disease models PMID:23104007
- RPL20B: null, homozygous diploid, systematic mutation set, K. lactis zymocin; killer eclipse assay; full resistance PMID:18755837
- UGP1: overexpression, classical genetics, K. lactis zymocin PMID:17367514
- GIP2: overexpression, systematic mutation set, α-synuclein, overexpression suppresses toxicity of α-syn PMID:28131822
- DBR1: null, classical genetics, TDP-43; human RNA-binding protein that forms inclusions and aggregates in ALS disease models PMID:23104007; repressible, systematic mutation set, TDP-43; human RNA-binding protein that forms inclusions and aggregates in ALS disease models PMID:23104007
- ICS2: overexpression, systematic mutation set, TDP-43; human RNA-binding protein that forms inclusions and aggregates in ALS disease models PMID:24336168
- NUP159: conditional, systematic mutation set, permissive temperature (22°C) | Aβ42, increased resistance to the toxicity of Aβ42, a 42 AA aggregate prone proteolytic product of the hum PMID:32054832
- PIB2: null, systematic mutation set, Aβ42, increased resistance to the toxicity of Aβ42, a 42 AA aggregate prone proteolytic product of the hum PMID:32054832
- PMP3 (Pmp3p): null, homozygous diploid, competitive growth, MUC7 12-mer RKSYKCLHKRCR; cationic antimicrobial peptide derived from human salivary mucin PMID:19596888; null, homozygous diploid, systematic mutation set, MUC7 12-mer, a derivative of a human cationic antimicrobial  PMID:23208710; null, homozygous diploid, systematic mutation set, lactoferricin amino acids 1-11, a derivative of a human cati PMID:23208710; 1 more
- TRM44: overexpression, systematic mutation set, α-synuclein, overexpression suppresses toxicity of α-syn PMID:28131822
- RML2: null, homozygous diploid, systematic mutation set, K. lactis zymocin; killer eclipse assay; partial resistance PMID:18755837
- NOP2: conditional, systematic mutation set, permissive temperature (22°C) | Aβ42, increased resistance to the toxicity of Aβ42, a 42 AA aggregate prone proteolytic product of the hum PMID:32054832
- HMO1: null, homozygous diploid, systematic mutation set, K. lactis zymocin; killer eclipse assay; partial resistance PMID:18755837; repressible, systematic mutation set, TDP-43; human RNA-binding protein that forms inclusions and aggregates in ALS disease models PMID:23104007; null, systematic mutation set, Aβ42, increased resistance to the toxicity of Aβ42, a 42 AA aggregate prone proteolytic product of the hum PMID:32054832
- ATP25: null, classical genetics, increased resistance to treatment with the 1 µM of the antifungal plant defensin Ppdef1 PMID:38248963
- STP4: overexpression, systematic mutation set, α-synuclein, overexpression suppresses toxicity of α-syn PMID:28131822
- GPN2 (GTPase GPN2): conditional, systematic mutation set, permissive temperature (22°C) | Aβ42, increased resistance to the toxicity of Aβ42, a 42 AA aggregate prone proteolytic product of the hum PMID:32054832
- SKI8: null, homozygous diploid, systematic mutation set, K. lactis zymocin; killer eclipse assay PMID:18755837; conditional, systematic mutation set, permissive temperature (22°C) | Aβ42, increased resistance to the toxicity of Aβ42, a 42 AA aggregate prone proteolytic product of the hum PMID:32054832
- GEP3: null, homozygous diploid, systematic mutation set, MUC7 12-mer, a derivative of a human cationic antimicrobial  PMID:23208710
- RMD1: null, systematic mutation set, Aβ42, increased resistance to the toxicity of Aβ42, a 42 AA aggregate prone proteolytic product of the hum PMID:32054832
- SUP45: reduction of function, classical genetics, K. lactis zymocin; 45% (v/v) PMID:18657261; reduction of function, classical genetics, K. lactis zymocin; 50% (v/v) PMID:18657261
- SUB1: overexpression, systematic mutation set, α-synuclein, overexpression suppresses toxicity of α-syn PMID:28131822; null, systematic mutation set, Aβ42, increased resistance to the toxicity of Aβ42, a 42 AA aggregate prone proteolytic product of the hum PMID:32054832
- SUR2: null, homozygous diploid, systematic mutation set, MUC7 12-mer, a derivative of a human cationic antimicrobial  PMID:23208710; null, homozygous diploid, systematic mutation set, lactoferricin amino acids 1-11, a derivative of a human cati PMID:23208710
- MRPS5: null, homozygous diploid, systematic mutation set, cathelicidin KR20, a derivative of a human cationic antimicr PMID:23208710
- BNA4: null, classical genetics, Htt103Q PMID:15806102; null, systematic mutation set, Htt103Q PMID:15806102
- PTR2: null, homozygous diploid, systematic mutation set, lactoferricin amino acids 1-11, a derivative of a human cati PMID:23208710; null, systematic mutation set, Aβ42, increased resistance to the toxicity of Aβ42, a 42 AA aggregate prone proteolytic product of the hum PMID:32054832
- AIM33: repressible, systematic mutation set, TDP-43; human RNA-binding protein that forms inclusions and aggregates in ALS disease models PMID:23104007
- IES2: null, homozygous diploid, systematic mutation set, K. lactis zymocin; killer eclipse assay; partial resistance PMID:18755837
- URA1: null, homozygous diploid, systematic mutation set, lactoferricin amino acids 1-11, a derivative of a human cati PMID:23208710
- YHL005C: null, systematic mutation set, Aβ42, increased resistance to the toxicity of Aβ42, a 42 AA aggregate prone proteolytic product of the hum PMID:32054832
- SMC3: conditional, systematic mutation set, permissive temperature (22°C) | Aβ42, increased resistance to the toxicity of Aβ42, a 42 AA aggregate prone proteolytic product of the hum PMID:32054832
- IKI1: null, classical genetics, K. lactis zymocin; resistant to endogenously expressed gamma subunit as well as to exogenous holo-zy PMID:11296232
- RTG1: null, systematic mutation set, Aβ42, increased resistance to the toxicity of Aβ42, a 42 AA aggregate prone proteolytic product of the hum PMID:32054832
- RPA34: repressible, systematic mutation set, TDP-43; human RNA-binding protein that forms inclusions and aggregates in ALS disease models PMID:23104007
- SIF2: null, systematic mutation set, Aβ42, increased resistance to the toxicity of Aβ42, a 42 AA aggregate prone proteolytic product of the hum PMID:32054832
- URE2: null, homozygous diploid, systematic mutation set, MUC7 12-mer, a derivative of a human cationic antimicrobial  PMID:23208710; null, homozygous diploid, systematic mutation set, histatin 12-mer, a derivative of a human cationic antimicrob PMID:23208710; overexpression, systematic mutation set, α-synuclein, overexpression suppresses toxicity of α-syn PMID:28131822
- ADH1: null, systematic mutation set, Aβ42, increased resistance to the toxicity of Aβ42, a 42 AA aggregate prone proteolytic product of the hum PMID:32054832
- CYC2: null, systematic mutation set, Aβ42, increased resistance to the toxicity of Aβ42, a 42 AA aggregate prone proteolytic product of the hum PMID:32054832
- TIF2: null, homozygous diploid, systematic mutation set, lactoferricin amino acids 1-11, a derivative of a human cati PMID:23208710
- YNL324W: repressible, systematic mutation set, TDP-43; human RNA-binding protein that forms inclusions and aggregates in ALS disease models PMID:23104007
- PIR1: overexpression, classical genetics, tobacco antifungal protein osmotin PMID:9192695
- NMA1: overexpression, classical genetics, 103Q, increased resistance to heterologous expression of Htt103Q, exon1 of huntingtin protein containing 1 PMID:23335597; overexpression, classical genetics, alpha-synuclein, increased resistance to heterologous expression of alpha-synuclein PMID:23335597
- YDR290W: repressible, systematic mutation set, TDP-43; human RNA-binding protein that forms inclusions and aggregates in ALS disease models PMID:23104007
- RPS16A: null, systematic mutation set, Aβ42, increased resistance to the toxicity of Aβ42, a 42 AA aggregate prone proteolytic product of the hum PMID:32054832

Further genes annotated to more specific terms (64):
AIF1 AMD1 ASM4 BEM4 BUD28 BUD32 CSA1 CSI1 DAL5 FMS1 GAL2 GCV2 GCV3 HFA1 HFM1 HOF1 HST3 HTD2 ILM1 IRA2 ISA1 ISA2 IZH3 LAT1 LPD1
MCK1 MCT1 MGR2 MPA43 MRE11 NFU1 NPL3 OAR1 PDB1 PDX1 PHO85 PHO92 PIP2 PTP3 RAD23 RAD6 REG1 RPL21A RPN4 SCS7 SHM2 SHP1 SPO13 SPO21 SRC1
STM1 STP2 TAF14 THP1 TSA1 UBA3 YDR015C YDR157W YDR433W YGR126W YLL020C YLR112W YLR125W ZRC1
